Organism: Bos taurus
Source: Gene Ontology annotations
Aspect: biological process
Evidence codes: IBA biological aspect of ancestor; IDA direct assay; IEA electronic annotation; ISS sequence or structural similarity

Genes annotated directly (4):
- WDHD1 (WD repeat and HMG-box DNA binding protein 1): involved in, IEA; IBA
- POLB (DNA polymerase beta): involved in, IDA PMID:3930505
- POLE2 (DNA polymerase epsilon 2, accessory subunit): involved in, IEA; IBA
- MCMBP (minichromosome maintenance complex binding protein): involved in, IEA; ISS (happens during mitotic S phase); IBA

Genes annotated directly: involved in, IBA (5):
RFC2, WDR18, RFC3, POLD4, RFC5

Genes annotated directly: involved in, IBA; IEA (4):
- HELB (DNA helicase B)
- POLD1 (DNA polymerase delta 1, catalytic subunit)
- POLE4 (DNA polymerase epsilon 4, accessory subunit)
- RFC4

Genes annotated directly: involved in, IEA (10):
- GINS4 (GINS complex subunit 4)
- ORC6 (origin recognition complex subunit 6)
- POLE (DNA polymerase epsilon, catalytic subunit)
- POLE3 (DNA polymerase epsilon 3, accessory subunit)
- POLG (DNA polymerase gamma, catalytic subunit)
- POLG2 (DNA polymerase gamma 2, accessory subunit)
- POLN (DNA polymerase nu)
- POLQ (DNA polymerase theta)
- PRIMPOL (primase and DNA directed polymerase)
- RFC1

Further genes annotated to more specific terms (73):
- CDC45 (cell division cycle 45)
- TIMELESS (timeless circadian regulator)
- GINS3 (GINS complex subunit 3)
- MMS22L (MMS22 like, DNA repair protein)
- WRN (WRN RecQ like helicase)
- TWNK (twinkle mtDNA helicase)
- MUS81 (MUS81 structure-specific endonuclease subunit)
- TOPBP1 (DNA topoisomerase II binding protein 1)
- POLA2 (DNA polymerase alpha 2, accessory subunit)
- GINS1 (GINS complex subunit 1)
- MCM3 (minichromosome maintenance complex component 3)
- RECQL5 (RecQ like helicase 5)
- POLA1 (DNA polymerase alpha 1, catalytic subunit)
- ATRX (ATRX chromatin remodeler)
- RAD51C (RAD51 paralog C)
- PRIM1 (DNA primase subunit 1)
- FANCM (FA complementation group M)
- CDT1
- ETAA1 (ETAA1 activator of ATR kinase)
- RAD50 (RAD50 double strand break repair protein)
- POLD2 (DNA polymerase delta 2, accessory subunit)
- CDC6 (cell division cycle 6)
- BLM (BLM RecQ like helicase)
- TIPIN (TIMELESS interacting protein)
- CENPS (centromere protein S)
- RFWD3 (ring finger and WD repeat domain 3)
- DONSON
- MCM2 (minichromosome maintenance complex component 2)
- TONSL (tonsoku like, DNA repair protein)
- CDK9 (cyclin dependent kinase 9)
- EXD2 (exonuclease 3'-5' domain containing 2)
- ATAD5 (ATPase family AAA domain containing 5)
- RTEL1 (regulator of telomere elongation helicase 1)
- CENPX (centromere protein X)
- BOD1L1 (biorientation of chromosomes in cell division 1 like 1)
- MCM10
- ZPR1 (ZPR1 zinc finger)
- ORC1 (origin recognition complex subunit 1)
- PARP1 (poly(ADP-ribose) polymerase 1)
- EME2 (essential meiotic structure-specific endonuclease subunit 2)
- PCNA (proliferating cell nuclear antigen)
- ORC2 (origin recognition complex subunit 2)
- PRIM2 (DNA primase subunit 2)
- NBN (nibrin)
- F6R8Z4
- NOC3L
- ORC3 (origin recognition complex subunit 3)
- GEN1 (GEN1 Holliday junction 5' flap endonuclease)
- ZRANB3 (zinc finger RANBP2-type containing 3)
- BRCA2 (BRCA2 DNA repair associated)
- MCM7 (minichromosome maintenance complex component 7)
- OOEP (oocyte expressed protein)
- RAD51 (RAD51 recombinase)
- RNASEH2A (ribonuclease H2 subunit A)
- EXO1 (exonuclease 1)
- SMARCAL1 (SWI/SNF related, matrix associated, actin dependent regulator of chromatin, subfamily a like 1)
- FBH1 (F-box DNA helicase 1)
- HLTF (helicase like transcription factor)
- ORC5 (origin recognition complex subunit 5)
- SAMHD1 (SAM and HD domain containing deoxynucleoside triphosphate triphosphohydrolase 1)
- MCM6 (minichromosome maintenance complex component 6)
- POLD3 (DNA polymerase delta 3, accessory subunit)
- FAM111B (FAM111 trypsin like peptidase B)
- MCM4 (minichromosome maintenance complex component 4)
- LIG1 (DNA ligase 1)
- DNA2
- RRM1 (ribonucleotide reductase catalytic subunit M1)
- ASF1A (anti-silencing function 1A histone chaperone)
- ORC4 (origin recognition complex subunit 4)
- EME1 (essential meiotic structure-specific endonuclease 1)
- RECQL (RecQ like helicase)
- CARM1 (coactivator associated arginine methyltransferase 1)
- MCM5 (minichromosome maintenance complex component 5)

GO term: DNA-templated DNA replication
A DNA replication process that uses parental DNA as a template for the DNA-dependent DNA polymerases that synthesize the new strands.
Identifier: GO:0006261
Synonyms: DNA-dependent DNA replication
Parent terms: is a DNA replication
Child terms with annotated genes: mitochondrial DNA replication (6); DNA replication, synthesis of primer (6); DNA replication initiation (23); DNA strand elongation involved in DNA replication (10); pre-replicative complex assembly (1); cell cycle DNA replication (16); DNA-templated DNA replication maintenance of fidelity (46)
